# ESCRT-0 complex

Organism: Xenopus laevis
Source: Gene Ontology annotations
Aspect: cellular component
Evidence codes: IEA electronic annotation

A protein complex required for the recycling of Golgi proteins, formation of lumenal membranes and sorting of ubiquitinated proteins into those membranes. This complex includes Vps1p and Hse1p in yeast and the Hrs and STAM proteins in mammals.

Genes annotated directly (2):
- stam.L (signal transducing adaptor molecule L homeolog): part of, IEA
- stam.S (signal transducing adaptor molecule S homeolog): part of, IEA

Identifier: GO:0033565
Synonyms: Hrs/STAM complex; Vps27p-Hse1p complex
Parent terms: is a ESCRT complex
